Organism: Danio rerio
Source: Gene Ontology annotations
Aspect: biological process
Evidence codes: IGI genetic interaction; IMP mutant phenotype

Genes annotated directly (1):
- nkx2-5 (NK2 homeobox 5): acts upstream of or within, IGI with nkx2.7 PMID:24026123; IGI with ZFIN:ZDB-GENO-131212-1, ZFIN:ZDB-MRPHLNO-090826-13 PMID:24026123; IGI with ZFIN:ZDB-GENO-131223-4 PMID:24026123; IMP PMID:24026123

GO term: regulation of cardiac chamber formation
Any process that modulates the frequency, rate or extent of cardiac chamber formation.
Identifier: GO:1901210
Synonyms: regulation of heart chamber formation
Parent terms: is a regulation of developmental process
Regulates: regulates cardiac chamber formation
